Organism: Schizosaccharomyces pombe
Source: Gene Ontology annotations
Aspect: biological process
Evidence codes: IBA biological aspect of ancestor

Genes annotated directly (1):
- dia4 (serine--tRNA (Ser) ligase): involved in, IBA

GO term: mitochondrial seryl-tRNA aminoacylation
The process of coupling serine to seryl-tRNA in a mitochondrion, catalyzed by seryl-tRNA synthetase. In tRNA aminoacylation, the amino acid is first activated by linkage to AMP and then transferred to either the 2'- or the 3'-hydroxyl group of the 3'-adenosine residue of the tRNA.
Identifier: GO:0070158
Parent terms: is a seryl-tRNA aminoacylation; is a tRNA aminoacylation for mitochondrial protein translation
